Organism: Homo sapiens
Source: miEAA, GO Annotations indirect mature

microRNAs (426):
hsa-let-7a-5p, hsa-let-7b-5p, hsa-let-7c-5p, hsa-let-7d-5p, hsa-let-7e-5p, hsa-miR-101-3p, hsa-miR-103a-3p, hsa-miR-106a-3p, hsa-miR-107, hsa-miR-10b-3p, hsa-miR-1182, hsa-miR-1184, hsa-miR-1193, hsa-miR-1207-5p, hsa-miR-122-5p, hsa-miR-1226-3p, hsa-miR-124-3p, hsa-miR-1249-5p, hsa-miR-1252-3p, hsa-miR-1255a, hsa-miR-1255b-5p, hsa-miR-125a-3p, hsa-miR-125b-5p, hsa-miR-126-5p, hsa-miR-1263,
hsa-miR-1266-5p, hsa-miR-1275, hsa-miR-1286, hsa-miR-1298-3p, hsa-miR-1301-5p, hsa-miR-130a-3p, hsa-miR-130a-5p, hsa-miR-130b-3p, hsa-miR-132-3p, hsa-miR-1321, hsa-miR-1343-3p, hsa-miR-1343-5p, hsa-miR-138-5p, hsa-miR-143-3p, hsa-miR-145-3p, hsa-miR-1468-3p, hsa-miR-148a-3p, hsa-miR-148b-3p, hsa-miR-149-3p, hsa-miR-152-3p, hsa-miR-154-5p, hsa-miR-15a-5p, hsa-miR-15b-5p, hsa-miR-16-2-3p, hsa-miR-16-5p,
hsa-miR-181a-5p, hsa-miR-181b-2-3p, hsa-miR-181b-3p, hsa-miR-184, hsa-miR-185-5p, hsa-miR-186-5p, hsa-miR-187-5p, hsa-miR-18a-5p, hsa-miR-1911-5p, hsa-miR-192-5p, hsa-miR-193b-3p, hsa-miR-195-3p, hsa-miR-195-5p, hsa-miR-197-3p, hsa-miR-19a-3p, hsa-miR-19b-3p, hsa-miR-200a-3p, hsa-miR-204-3p, hsa-miR-204-5p, hsa-miR-206, hsa-miR-21-5p, hsa-miR-211-5p, hsa-miR-2115-5p, hsa-miR-214-3p, hsa-miR-215-5p,
hsa-miR-218-5p, hsa-miR-221-3p, hsa-miR-222-3p, hsa-miR-223-5p, hsa-miR-2277-3p, hsa-miR-23a-3p, hsa-miR-23b-3p, hsa-miR-23c, hsa-miR-26b-5p, hsa-miR-296-3p, hsa-miR-29a-3p, hsa-miR-29c-3p, hsa-miR-301a-3p, hsa-miR-301b-3p, hsa-miR-302c-5p, hsa-miR-3064-5p, hsa-miR-30a-5p, hsa-miR-30d-5p, hsa-miR-31-3p, hsa-miR-3120-3p, hsa-miR-3121-3p, hsa-miR-3133, hsa-miR-3144-5p, hsa-miR-3150a-3p, hsa-miR-3155a,
hsa-miR-3155b, hsa-miR-3161, hsa-miR-3175, hsa-miR-3192-5p, hsa-miR-3197, hsa-miR-323a-3p, hsa-miR-325, hsa-miR-329-3p, hsa-miR-330-3p, hsa-miR-335-5p, hsa-miR-33a-5p, hsa-miR-33b-5p, hsa-miR-346, hsa-miR-34a-5p, hsa-miR-34c-3p, hsa-miR-34c-5p, hsa-miR-3605-5p, hsa-miR-3606-3p, hsa-miR-3613-3p, hsa-miR-3616-3p, hsa-miR-3619-3p, hsa-miR-3619-5p, hsa-miR-362-3p, hsa-miR-3620-3p, hsa-miR-3646,
hsa-miR-3649, hsa-miR-3660, hsa-miR-3664-5p, hsa-miR-3666, hsa-miR-3680-3p, hsa-miR-3682-3p, hsa-miR-3690, hsa-miR-3691-3p, hsa-miR-374a-5p, hsa-miR-374b-3p, hsa-miR-376a-3p, hsa-miR-376a-5p, hsa-miR-377-5p, hsa-miR-382-3p, hsa-miR-382-5p, hsa-miR-383-5p, hsa-miR-3908, hsa-miR-3910, hsa-miR-3918, hsa-miR-3921, hsa-miR-3925-5p, hsa-miR-3928-3p, hsa-miR-3934-5p, hsa-miR-3940-5p, hsa-miR-3942-5p,
hsa-miR-411-5p, hsa-miR-412-3p, hsa-miR-422a, hsa-miR-424-5p, hsa-miR-425-5p, hsa-miR-4256, hsa-miR-4263, hsa-miR-4269, hsa-miR-4270, hsa-miR-4282, hsa-miR-4295, hsa-miR-4306, hsa-miR-4308, hsa-miR-4314, hsa-miR-432-3p, hsa-miR-4323, hsa-miR-4328, hsa-miR-4420, hsa-miR-4441, hsa-miR-4495, hsa-miR-449a, hsa-miR-449b-5p, hsa-miR-4507, hsa-miR-4509, hsa-miR-4510,
hsa-miR-4514, hsa-miR-4522, hsa-miR-4524a-3p, hsa-miR-4524b-3p, hsa-miR-4525, hsa-miR-4526, hsa-miR-454-3p, hsa-miR-4643, hsa-miR-4644, hsa-miR-4645-5p, hsa-miR-4646-5p, hsa-miR-4653-5p, hsa-miR-466, hsa-miR-4665-5p, hsa-miR-4666a-5p, hsa-miR-4667-5p, hsa-miR-4668-3p, hsa-miR-4673, hsa-miR-4682, hsa-miR-4690-3p, hsa-miR-4692, hsa-miR-4699-3p, hsa-miR-4700-5p, hsa-miR-4703-5p, hsa-miR-4705,
hsa-miR-4712-3p, hsa-miR-4714-5p, hsa-miR-4716-3p, hsa-miR-4719, hsa-miR-4722-5p, hsa-miR-4723-5p, hsa-miR-4728-5p, hsa-miR-4733-3p, hsa-miR-4739, hsa-miR-4742-5p, hsa-miR-4744, hsa-miR-4755-5p, hsa-miR-4756-5p, hsa-miR-4758-3p, hsa-miR-4763-3p, hsa-miR-4766-3p, hsa-miR-4770, hsa-miR-4772-5p, hsa-miR-4776-5p, hsa-miR-4785, hsa-miR-4795-3p, hsa-miR-4799-5p, hsa-miR-4803, hsa-miR-484, hsa-miR-491-3p,
hsa-miR-495-3p, hsa-miR-497-5p, hsa-miR-498-5p, hsa-miR-5002-5p, hsa-miR-5006-3p, hsa-miR-5008-3p, hsa-miR-5010-5p, hsa-miR-504-5p, hsa-miR-505-5p, hsa-miR-506-5p, hsa-miR-5094, hsa-miR-510-3p, hsa-miR-512-5p, hsa-miR-513a-3p, hsa-miR-513b-5p, hsa-miR-513c-3p, hsa-miR-516a-3p, hsa-miR-516b-3p, hsa-miR-5187-5p, hsa-miR-5193, hsa-miR-519a-3p, hsa-miR-519b-3p, hsa-miR-519c-3p, hsa-miR-520a-3p, hsa-miR-520d-5p,
hsa-miR-524-5p, hsa-miR-532-5p, hsa-miR-541-3p, hsa-miR-542-5p, hsa-miR-548a-5p, hsa-miR-548ab, hsa-miR-548ad-5p, hsa-miR-548ae-5p, hsa-miR-548aj-5p, hsa-miR-548ak, hsa-miR-548am-5p, hsa-miR-548an, hsa-miR-548ap-5p, hsa-miR-548aq-5p, hsa-miR-548ar-5p, hsa-miR-548as-5p, hsa-miR-548au-3p, hsa-miR-548au-5p, hsa-miR-548av-5p, hsa-miR-548aw, hsa-miR-548ay-5p, hsa-miR-548az-5p, hsa-miR-548b-5p, hsa-miR-548bb-5p, hsa-miR-548c-3p,
hsa-miR-548c-5p, hsa-miR-548d-5p, hsa-miR-548e-5p, hsa-miR-548f-5p, hsa-miR-548g-5p, hsa-miR-548h-5p, hsa-miR-548i, hsa-miR-548j-5p, hsa-miR-548k, hsa-miR-548l, hsa-miR-548m, hsa-miR-548n, hsa-miR-548o-5p, hsa-miR-548p, hsa-miR-548t-5p, hsa-miR-548v, hsa-miR-548w, hsa-miR-548x-5p, hsa-miR-548y, hsa-miR-5582-5p, hsa-miR-559, hsa-miR-5685, hsa-miR-5688, hsa-miR-5692a, hsa-miR-5698,
hsa-miR-5701, hsa-miR-576-5p, hsa-miR-577, hsa-miR-578, hsa-miR-581, hsa-miR-582-5p, hsa-miR-583, hsa-miR-586, hsa-miR-589-5p, hsa-miR-590-5p, hsa-miR-602, hsa-miR-605-3p, hsa-miR-6074, hsa-miR-6077, hsa-miR-6088, hsa-miR-6125, hsa-miR-6127, hsa-miR-6129, hsa-miR-6130, hsa-miR-6132, hsa-miR-6133, hsa-miR-6165, hsa-miR-619-5p, hsa-miR-623, hsa-miR-625-5p,
hsa-miR-627-5p, hsa-miR-628-3p, hsa-miR-634, hsa-miR-646, hsa-miR-6502-5p, hsa-miR-6506-5p, hsa-miR-6511b-5p, hsa-miR-652-3p, hsa-miR-653-5p, hsa-miR-654-5p, hsa-miR-658, hsa-miR-671-5p, hsa-miR-6715b-5p, hsa-miR-6719-3p, hsa-miR-6730-3p, hsa-miR-6731-5p, hsa-miR-6737-3p, hsa-miR-6740-3p, hsa-miR-6742-3p, hsa-miR-6750-5p, hsa-miR-6751-5p, hsa-miR-6754-3p, hsa-miR-6754-5p, hsa-miR-6755-3p, hsa-miR-6758-5p,
hsa-miR-6760-3p, hsa-miR-6763-5p, hsa-miR-6765-5p, hsa-miR-6769a-5p, hsa-miR-6769b-5p, hsa-miR-6776-3p, hsa-miR-6777-3p, hsa-miR-6777-5p, hsa-miR-6781-5p, hsa-miR-6783-3p, hsa-miR-6785-5p, hsa-miR-6792-5p, hsa-miR-6793-5p, hsa-miR-6794-5p, hsa-miR-6795-5p, hsa-miR-6797-5p, hsa-miR-6800-5p, hsa-miR-6803-5p, hsa-miR-6804-5p, hsa-miR-6811-5p, hsa-miR-6820-5p, hsa-miR-6822-3p, hsa-miR-6822-5p, hsa-miR-6825-5p, hsa-miR-6827-5p,
hsa-miR-6832-3p, hsa-miR-6836-5p, hsa-miR-6837-3p, hsa-miR-6838-5p, hsa-miR-6841-3p, hsa-miR-6852-5p, hsa-miR-6856-3p, hsa-miR-6856-5p, hsa-miR-6870-5p, hsa-miR-6873-5p, hsa-miR-6878-5p, hsa-miR-6883-5p, hsa-miR-6887-5p, hsa-miR-6889-3p, hsa-miR-6889-5p, hsa-miR-6895-5p, hsa-miR-7-1-3p, hsa-miR-7-2-3p, hsa-miR-7-5p, hsa-miR-7109-5p, hsa-miR-7111-5p, hsa-miR-7112-3p, hsa-miR-7157-3p, hsa-miR-7162-5p, hsa-miR-761,
hsa-miR-764, hsa-miR-7849-3p, hsa-miR-802, hsa-miR-8054, hsa-miR-8055, hsa-miR-8063, hsa-miR-8064, hsa-miR-8069, hsa-miR-8081, hsa-miR-8085, hsa-miR-8089, hsa-miR-8485, hsa-miR-873-5p, hsa-miR-892c-5p, hsa-miR-9-5p, hsa-miR-92a-1-5p, hsa-miR-92a-2-5p, hsa-miR-92b-5p, hsa-miR-93-5p, hsa-miR-937-5p, hsa-miR-939-3p, hsa-miR-939-5p, hsa-miR-944, hsa-miR-95-5p, hsa-miR-98-5p,
hsa-miR-99a-5p

microRNA set: siRNA processing (GO:0030422)
